# esophagitis

Organism: Homo sapiens
Source: Harmonizome dataset DISEASES Experimental Gene-Disease Association Evidence Scores
Set type: disease
Association: gene-disease associations by integrating evidence from experimental studies
Measurement: genetic association by data aggregation from genome-wide association and other genetic association studies

Genes (9):
- TSLP (thymic stromal lymphopoietin)
- WDR36 (WD repeat domain 36)
- PRIM2 (DNA primase subunit 2)
- SHROOM3 (shroom family member 3)
- STAT6 (signal transducer and activator of transcription 6)
- ERICH5 (glutamate rich 5)
- SNTB1 (syntrophin beta 1)
- DSG1 (desmoglein 1)
- NRG3 (neuregulin 3)
